Phenotype: Osteopathia striata
Organism: Homo sapiens
Source: Human Phenotype Ontology gene annotations
A lamellar pattern visible on radiographs and mainly localized at the metaphyses of the long tubular bones. Pathologic-anatomical studies revealed that these benign signs on x-rays are the result of a juvenile metaphyseal bone necrosis. Calcifications in the necrotic marrow lead to this lamellar or lattice-like appearance.
Identifier: HP:0010740
Parent terms: is a Metaphyseal striations

Genes with this phenotype in their diseases (5):
- WDR26 (WD repeat domain 26): Intellectual disability-seizures-abnormal gait-facial dysmorphism syndrome (ORPHA:513456, occasional)
- TONSL (tonsoku like, DNA repair protein): SPONASTRIME dysplasia (ORPHA:93357, occasional)
- AMER1 (APC membrane recruitment protein 1): osteopathia striata with cranial sclerosis (OMIM:300373)
- RAB3GAP2 (RAB3 GTPase activating non-catalytic protein subunit 2): Martsolf syndrome 1 (OMIM:212720, 1/2)
- PORCN (porcupine O-acyltransferase): focal dermal hypoplasia (OMIM:305600); Focal dermal hypoplasia (ORPHA:2092, occasional)
